GO term: phenylethanolamine N-methyltransferase activity
Species: Rattus norvegicus
Database: Gene Ontology annotations
Description: Catalysis of the reaction: S-adenosyl-L-methionine + phenylethanolamine = S-adenosyl-L-homocysteine + N-methylphenylethanolamine.
Identifier: GO:0004603
Parent terms: is a N-methyltransferase activity; is a S-adenosylmethionine-dependent methyltransferase activity
Aspect: molecular function
Evidence codes: IBA biological aspect of ancestor; IDA direct assay; IEA electronic annotation; ISO sequence orthology; TAS traceable author statement

Genes annotated directly (1):
- Pnmt (phenylethanolamine-N-methyltransferase): enables, TAS PMID:11514309; IDA PMID:13863458; IDA PMID:683413; IDA PMID:7503429; 4 more
